Disease: congenital disorder of glycosylation It
Species: Danio rerio
Database: Alliance of Genome Resources disease annotations
Description: A congenital disorder of glycosylation I that is characterized by a wide range of clinical manifestations, most commonly presenting with bifid uvula with or without cleft palate at birth, associated with growth delay, hepatopathy with elevated aminotransferase serum levels, myopathy (including exercise-related fatigue, exercise intolerance, muscle weakness), intermittent hypoglycemia, and dilated cardiomyopathy and/or cardiac arrest, due to decreased phosphoglucomutase 1 enzyme activity and has material basis in homozygous or compound heterozygous mutation in the PGM1 gene on chromosome 1p31.
Identifier: DOID:0080570
Synonyms: CDG1T; CDG It; CDGIt; congenital disorder of glycosylation 1t; congenital disorder of glycosylation type 1T; congenital disorder of glycosylation, type IT
Parent terms: is a congenital disorder of glycosylation type I; is a autosomal recessive disease; is a glycogen storage disease
Evidence codes: IEA electronic annotation

Associated genes (2):
- pgm1 (phosphoglucomutase 1): implicated via orthology, IEA based on PGM1 (Hsa), PGM1 (Sce), PGM2 (Sce)
- pgm5 (phosphoglucomutase 5): implicated via orthology, IEA based on PGM1 (Sce), PGM2 (Sce)
